Compound: PROPAMIDINE
Species: Homo sapiens
Database: Probes & Drugs

Targets (9):
- ACR (acrosin): biochemical pActivity 5.46
- GRIN1 (glutamate ionotropic receptor NMDA type subunit 1): biochemical pActivity 5.26
- GRIN2A (glutamate ionotropic receptor NMDA type subunit 2A): biochemical pActivity 5.26
- GRIN2B (glutamate ionotropic receptor NMDA type subunit 2B): biochemical pActivity 5.26
- GRIN2C (glutamate ionotropic receptor NMDA type subunit 2C): biochemical pActivity 5.26
- GRIN2D (glutamate ionotropic receptor NMDA type subunit 2D): biochemical pActivity 5.26
- GRIN3A (glutamate ionotropic receptor NMDA type subunit 3A): biochemical pActivity 5.26
- GRIN3B (glutamate ionotropic receptor NMDA type subunit 3B): biochemical pActivity 5.26
- TMPRSS2 (transmembrane serine protease 2): biochemical pActivity 5.05
